Organism: Homo sapiens
Source: Harmonizome dataset DISEASES Text-mining Gene-Disease Association Evidence Scores
Set type: disease
Association: gene-disease associations from automated text-mining of biomedical literature
Measurement: association by text-mining

Genes (100):
ACE, CD4, BTNL3, BTNL8, IL2, IL2RA, LYZ, TNF, PCDHGC3, ITGAE, BTNL9, OAT, CXCR3, ADAMDEC1, CEND1, BTNL2, ALB, MUC1, CD79A, ICAM1, TNFRSF1B, CCL16, IL1B, IFNA10, CHIT1,
CSF2, LEFTY1, IFNG, TREM1, CXCR6, CCL13, CCR5, CCL3, CXCL10, ITGAL, SLAMF6, SERPINA1, HLA-C, XCL1, CD69, NELFCD, CCL19, OLFM4, GNG8, SMUG1, CCL15, TGFB1, CXCL9, CD1A, CD28,
B3GAT1, ITGA5, CD14, IFNGR2, LTA, ALYREF, CXCL5, CCL2, FASLG, SFTPD, SLAMF1, CCR2, HECA, IFNA1, ITGA4, HLA-DRB1, IL18, ITGAM, MST1, GREM1, HLA-DQB1, CCL25, B2M, HLA-DQB3, CCL4,
DDR1, FOXP3, PPT1, RORC, LRBA, IL10, HLA-DMA, CCL4L2, CCR8, ADAM9, FN1, CCL4L1, CCL24, CD86, CCR3, TNFRSF1A, CMA1, ELANE, DEFB1, CD48, RGMA, ACTB, CXCL11, IL16, CD19

Set: pulmonary sarcoidosis
